Organism: Mus musculus
Source: Enrichr library KOMP2 Mouse Phenotypes 2022
Set type: genes associated with a phenotype
Resource: https://www.mousephenotype.org/

Genes (54):
Ly6g6d, Optn, Pdcd6ip, Gabrg2, Duoxa2, Lepr, Fundc1, Kctd1, Duox2, Nucb1, Tram1, Adgrg7, Tmem248, Hrh4, Dytn, Arhgap33, Ppia, Ghrh, Ppp1r12b, Fbxo11, Dpp8, Il2ra, Nup153, Pcyox1l, Tle4,
Cisd2, Lep, Exoc3l2, Fndc3a, Acta2, Eif2b5, Mast1, Cyp17a1, Naa10, Atp8b1, Ythdc2, Neurl4, Bbs5, Coq2, Rab28, Tenm4, Phex, Camk1d, Mc3r, G2e3, Trh, Clcnkb, Grin2d, Kiss1r, Krt26,
Mreg, Ube3c, Rnf14, Ghrhr

Gene list: Decreased Heart Weight (MP:0002834)
